Set: mir1297
Species: Homo sapiens
Database: Harmonizome dataset GeneRIF Biological Term Annotations
Description: microRNA 1297. microRNAs (miRNAs) are short (20-24 nt) non-coding RNAs that are involved in post-transcriptional regulation of gene expression in multicellular organisms by affecting both the stability and translation of mRNAs. miRNAs are transcribed by RNA polymerase II as part of capped and polyadenylated primary transcripts (pri-miRNAs) that can be either protein-coding or non-coding. The primary transcript is cleaved by the Drosha ribonuclease III enzyme to produce an approximately 70-nt stem-loop precursor miRNA (pre-miRNA), which is further cleaved by the cytoplasmic Dicer ribonuclease to generate the mature miRNA and antisense miRNA star (miRNA*) products. The mature miRNA is incorporated into a RNA-induced silencing complex (RISC), which recognizes target mRNAs through imperfect base pairing with the miRNA and most commonly results in translational inhibition or destabilization of the target mRNA. The RefSeq represents the predicted microRNA stem-loop. [provided by RefSeq, Sep 2009] (NCBI Entrez Gene Database, 100302187)
Set type: biological term
Association: gene-biological term associations from literature-supported statements describing functions of genes
Measurement: association by literature curation

Genes (4):
MIR1297 MIR511 PTEN TRIB2
